# U4 snRNA 3'-end processing

Organism: Canis lupus familiaris
Source: Gene Ontology annotations
Aspect: biological process
Evidence codes: IBA biological aspect of ancestor; IEA electronic annotation

Any process involved in forming the mature 3' end of a U4 snRNA molecule.

Genes annotated directly (3):
- EXOSC8 (exosome component 8): involved in, IEA
- EXOSC5 (exosome component 5): involved in, IEA
- EXOSC3 (exosome component 3): involved in, IEA

Genes annotated directly: involved in, IBA; IEA (5):
- EXOSC2 (exosome component 2)
- EXOSC7 (exosome component 7)
- EXOSC4 (exosome component 4)
- EXOSC6 (exosome component 6)
- EXOSC9 (exosome component 9)

Identifier: GO:0034475
Synonyms: U4 snRNA 3' end processing
Parent terms: is a snRNA 3'-end processing
